cellular response to reactive oxygen species
Homo sapiens, Gene Ontology annotations

Any process that results in a change in state or activity of a cell (in terms of movement, secretion, enzyme production, gene expression, etc.) as a result of a reactive oxygen species stimulus. Reactive oxygen species include singlet oxygen, superoxide, and oxygen free radicals.

Identifier: GO:0034614
Synonyms: cellular response to active oxygen species; cellular response to AOS; cellular response to reactive oxidative species; cellular response to reactive oxygen intermediate; cellular response to ROI; cellular response to ROS
Parent terms: is a response to reactive oxygen species; is a cellular response to oxidative stress; is a cellular response to oxygen-containing compound
Child terms with annotated genes: cellular response to hydrogen peroxide (60); cellular response to oxygen radical (15); programmed cell death in response to reactive oxygen species (5)
Aspect: biological process
Evidence codes: IDA direct assay; IEA electronic annotation; IEP expression pattern; IMP mutant phenotype; ISO sequence orthology; ISS sequence or structural similarity; NAS non-traceable author statement; TAS traceable author statement

Genes annotated directly (39):
- PRDX3 (peroxiredoxin 3): involved in, IMP PMID:18262354
- GPR37 (G protein-coupled receptor 37): involved in, IEA; ISS PMID:23690594
- UCP1 (uncoupling protein 1): involved in, ISS; IEA
- RPS3 (ribosomal protein S3): involved in, IDA (occurs in mitochondrion; happens during response to hydroperoxide; occurs in mitochondrion) PMID:23911537
- FER (FER tyrosine kinase): involved in, ISS; IEA
- PEX14 (peroxisomal biogenesis factor 14): involved in, IDA PMID:26344566
- PEX2 (peroxisomal biogenesis factor 2): involved in, IDA PMID:26344566
- PXN (paxillin): involved in, IEP PMID:12686598
- PEX13 (peroxisomal biogenesis factor 13): involved in, IDA PMID:26344566
- PDGFRA (platelet derived growth factor receptor alpha): acts upstream of or within, IDA PMID:24190966
- OGG1 (8-oxoguanine DNA glycosylase): involved in, IMP PMID:27251462
- ERCC6L2 (ERCC excision repair 6 like 2): involved in, IMP PMID:24507776
- MAPK9 (mitogen-activated protein kinase 9): involved in, IDA PMID:34048572
- CAMKK2 (calcium/calmodulin dependent protein kinase kinase 2): involved in, TAS PMID:26103054
- TET1 (tet methylcytosine dioxygenase 1): involved in, IDA PMID:27251462
- AGAP3 (ArfGAP with GTPase domain, ankyrin repeat and PH domain 3): involved in, ISO
- MAPK8 (mitogen-activated protein kinase 8): involved in, IDA PMID:34048572
- FOS (Fos proto-oncogene, AP-1 transcription factor subunit): involved in, IDA PMID:17217916
- TPM1 (tropomyosin 1): involved in, IEP PMID:12686598
- MIRLET7B (microRNA let-7b): involved in, IDA PMID:26296645
- BTK (Bruton tyrosine kinase): involved in, IEA
- PRDX5 (peroxiredoxin 5): involved in, IMP PMID:18262354
- PKD2 (polycystin 2, transient receptor potential cation channel): involved in, NAS PMID:18417208
- MAPT (microtubule associated protein tau): involved in, TAS PMID:28386764
- PTPRK (protein tyrosine phosphatase receptor type K): involved in, IDA PMID:16849327
- PEX12 (peroxisomal biogenesis factor 12): involved in, IDA PMID:26344566
- SRC (SRC proto-oncogene, non-receptor tyrosine kinase): involved in, IMP PMID:25501895; IEA
- SLC8A1 (solute carrier family 8 member A1): involved in, IDA PMID:19481548
- MT3 (metallothionein 3): involved in, IDA (has input HMOX1; occurs in neuron; has input NFE2L2) PMID:18554677
- AMBP (alpha-1-microglobulin/bikunin precursor): involved in, IDA PMID:23157686
- MMP3 (matrix metallopeptidase 3): involved in, ISS; IEA
- PDK2 (pyruvate dehydrogenase kinase 2): involved in, IMP PMID:21283817
- ROMO1 (reactive oxygen species modulator 1): involved in, IMP PMID:18836179
- ATM (ATM serine/threonine kinase): involved in, IDA PMID:26344566
- LRRK2 (leucine rich repeat kinase 2): involved in, IMP PMID:24576675
- GPR37L1 (G protein-coupled receptor 37 like 1): involved in, IEA; ISS PMID:23690594
- PEX10 (peroxisomal biogenesis factor 10): involved in, IDA PMID:26344566
- PEX5 (peroxisomal biogenesis factor 5): involved in, IDA PMID:26344566
- CRYGD (crystallin gamma D): involved in, IDA PMID:8943244

Further genes annotated to more specific terms (77):
- MAPK7 (mitogen-activated protein kinase 7)
- CCS (copper chaperone for superoxide dismutase)
- SIRPA (signal regulatory protein alpha)
- PRKAA1 (protein kinase AMP-activated catalytic subunit alpha 1)
- PPIF (peptidylprolyl isomerase F)
- ATP7A (ATPase copper transporting alpha)
- NET1 (neuroepithelial cell transforming 1)
- HDAC6 (histone deacetylase 6)
- NFE2L2 (NFE2 like bZIP transcription factor 2)
- NQO1 (NAD(P)H quinone dehydrogenase 1)
- ANKZF1 (ankyrin repeat and zinc finger peptidyl tRNA hydrolase 1)
- PARK7 (Parkinsonism associated deglycase)
- RIPK1 (receptor interacting serine/threonine kinase 1)
- RELA (RELA proto-oncogene, NF-kB subunit)
- HSP90AA1 (heat shock protein 90 alpha family class A member 1)
- CYGB (cytoglobin)
- SOD3 (superoxide dismutase 3)
- PPP5C (protein phosphatase 5 catalytic subunit)
- CFL1 (cofilin 1)
- PRDX1 (peroxiredoxin 1)
- CBX8 (chromobox 8)
- PRKCD (protein kinase C delta)
- APOA4 (apolipoprotein A4)
- CDK1 (cyclin dependent kinase 1)
- PCNA (proliferating cell nuclear antigen)
- EDN1 (endothelin 1)
- AQP1 (aquaporin 1 (Colton blood group))
- FXN (frataxin)
- FYN (FYN proto-oncogene, Src family tyrosine kinase)
- BECN1 (beclin 1)
- SIRT1 (sirtuin 1)
- ZNF580 (zinc finger protein 580)
- MAPK13 (mitogen-activated protein kinase 13)
- TOP2B (DNA topoisomerase II beta)
- RHOB (ras homolog family member B)
- IL18BP (interleukin 18 binding protein)
- KLF4 (KLF transcription factor 4)
- ABL1 (ABL proto-oncogene 1, non-receptor tyrosine kinase)
- MDM2 (MDM2 proto-oncogene)
- NPPA (natriuretic peptide A)
- MB (myoglobin)
- SOD2 (superoxide dismutase 2)
- MIR34A (microRNA 34a)
- NOS3 (nitric oxide synthase 3)
- ECT2 (epithelial cell transforming 2)
- AIFM1 (apoptosis inducing factor mitochondria associated 1)
- LCN2 (lipocalin 2)
- STK25 (serine/threonine kinase 25)
- BNIP3 (BCL2 interacting protein 3)
- MIR107 (microRNA 107)
- RIPK3 (receptor interacting serine/threonine kinase 3)
- TRPM2 (transient receptor potential cation channel subfamily M member 2)
- OSER1 (oxidative stress responsive serine rich 1)
- PJVK (pejvakin)
- CAT (catalase)
- CYP1B1 (cytochrome P450 family 1 subfamily B member 1)
- MAP2K4 (mitogen-activated protein kinase kinase 4)
- TRPA1 (transient receptor potential cation channel subfamily A member 1)
- ADPRS (ADP-ribosylserine hydrolase)
- PDGFD (platelet derived growth factor D)
- IL18RAP (interleukin 18 receptor accessory protein)
- PDCD10 (programmed cell death 10)
- TXN (thioredoxin)
- TNFAIP3 (TNF alpha induced protein 3)
- MAP3K5 (mitogen-activated protein kinase kinase kinase 5)
- ERN1 (endoplasmic reticulum to nucleus signaling 1)
- SOD1 (superoxide dismutase 1)
- PPEF2 (protein phosphatase with EF-hand domain 2)
- SETX (senataxin)
- MAP1LC3A (microtubule associated protein 1 light chain 3 alpha)
- MIR103A1 (microRNA 103a-1)
- KLF2 (KLF transcription factor 2)
- IL6 (interleukin 6)
- PLEKHA1 (pleckstrin homology domain containing A1)
- MYB (MYB proto-oncogene, transcription factor)
- FABP1 (fatty acid binding protein 1)
- PRDX2 (peroxiredoxin 2)
